GO term: cell-matrix adhesion
Species: Mus musculus
Database: Gene Ontology annotations
Description: The binding of a cell to the extracellular matrix via adhesion molecules.
Identifier: GO:0007160
Parent terms: is a cell-substrate adhesion
Child terms with annotated genes: cell-matrix adhesion involved in ameboidal cell migration (2); calcium-independent cell-matrix adhesion (3); calcium-dependent cell-matrix adhesion (2); mesangial cell-matrix adhesion (3); focal adhesion assembly (33); smooth muscle cell-matrix adhesion (2); endothelial cell-matrix adhesion (2)
Aspect: biological process
Evidence codes: IBA biological aspect of ancestor; IDA direct assay; IEA electronic annotation; IGI genetic interaction; IMP mutant phenotype; IPI physical interaction; ISO sequence orthology; ISS sequence or structural similarity; NAS non-traceable author statement; TAS traceable author statement

Genes annotated directly (50):
- Itgb5 (integrin beta 5): involved in, NAS PMID:19693543; IBA; ISO
- Zfp469 (zinc finger protein 469): acts upstream of or within, IMP PMID:34368841
- Cd96 (CD96 antigen): acts upstream of or within, ISO PMID:17847009 | involved in, IBA
- Itgb3 (integrin beta 3): acts upstream of or within, IGI with Jam3 PMID:17099249 | involved in, NAS PMID:19693543; IBA; IEA; ISO
- Itgb6 (integrin beta 6): acts upstream of or within, IMP PMID:23264742 | involved in, IBA
- Otoa (otoancorin): acts upstream of or within, IMP (occurs in spiral limbus) PMID:23129639 | involved in, IBA
- Col5a3 (collagen, type V, alpha 3): acts upstream of or within, IDA PMID:15908193
- Gp5 (glycoprotein 5 platelet): acts upstream of or within, IMP PMID:11493449
- Fermt2 (fermitin family member 2): involved in, IMP PMID:18483218; IBA; IEA; ISO
- Itgb8 (integrin beta 8): involved in, NAS PMID:11970960
- L1cam (L1 cell adhesion molecule): involved in, ISS; ISO
- Mkln1 (muskelin 1, intracellular mediator containing kelch motifs): involved in, IMP PMID:9724633
- Srf (serum response factor): acts upstream of or within, IMP PMID:20525922; IMP PMID:20709909; IMP (occurs in embryo) PMID:21401944
- Nid1 (nidogen 1): acts upstream of or within, IDA PMID:12243745 | involved in, IEA
- Adam8 (a disintegrin and metallopeptidase domain 8): involved in, TAS PMID:11341326
- Zyx (zyxin): involved in, IMP (occurs in mammary gland epithelial cell; occurs in mammary gland epithelial cell; occurs in mammary gland epithelial cell) PMID:24036928
- B4galt1 (UDP-Gal:betaGlcNAc beta 1,4- galactosyltransferase, polypeptide 1): involved in, IMP PMID:27553271
- Tiam1 (T cell lymphoma invasion and metastasis 1): involved in, ISS; ISO
- Bcl2l11 (BCL2 like 11): acts upstream of or within, IMP (occurs in mammary gland) PMID:17276340
- Nid2 (nidogen 2): acts upstream of or within, IDA PMID:12243745; IPI with UniProtKB:P05106 PMID:12243745; IPI with UniProtKB:P08648 PMID:12243745 | involved in, IEA; IBA
- Sirpa (signal-regulatory protein alpha): acts upstream of or within, IMP PMID:11118207
- Itga2b (integrin alpha 2b): acts upstream of or within, IMP (occurs in trophectoderm) PMID:15031111 | involved in, NAS PMID:19693543; IBA
- Tek (TEK receptor tyrosine kinase): acts upstream of or within, IMP PMID:9683559
- Itgb4 (integrin beta 4): involved in, IEA; IBA; ISO
- Jam3 (junction adhesion molecule 3): acts upstream of or within, IDA PMID:17099249; IGI with Itgb1 PMID:17099249; IGI with Itgb3 PMID:17099249
- Frem1 (Fras1 related extracellular matrix protein 1): acts upstream of or within, IMP (occurs in epidermis) PMID:15345741 | involved in, IBA
- Col13a1 (collagen, type XIII, alpha 1): involved in, ISS; ISO
- Agt (angiotensinogen): acts upstream of or within, IMP (occurs in brain) PMID:9734405
- Itgav (integrin alpha V): involved in, TAS PMID:10965141; NAS PMID:11970960; NAS PMID:19693543; IBA; 2 more
- Itgb2 (integrin beta 2): involved in, NAS PMID:19693543; IBA; ISO
- Tnn (tenascin N): acts upstream of or within, IDA PMID:14531729 | involved in, IBA
- Anxa2 (annexin A2): acts upstream of or within, IMP PMID:24357721
- Itgax (integrin alpha X): involved in, NAS PMID:19693543; IBA
- Eda (ectodysplasin-A): acts upstream of or within, IDA PMID:10534613
- Fn1 (fibronectin 1): acts upstream of or within, IDA PMID:15728191 | involved in, IBA; ISO; IEA
- Ctnnb1 (catenin beta 1): acts upstream of or within, IMP (occurs in alimentary system epithelium) PMID:15131783
- Itga6 (integrin alpha 6): acts upstream of or within, IMP (occurs in lower jaw molar epithelium) PMID:16365040 | involved in, IBA; IEA; ISO
- Itgb7 (integrin beta 7): involved in, NAS PMID:25023170; IBA; IEA; ISO
- Itgb1 (integrin beta 1 (fibronectin receptor beta)): acts upstream of or within, IGI with Jam3 PMID:17099249; IMP (occurs in cerebral cortex) PMID:21185282 | involved in, NAS PMID:19693543; NAS PMID:30819933; IBA; IEA; 1 more
- Mia (MIA SH3 domain containing): acts upstream of or within, IMP PMID:11839810
- Itgae (integrin alpha E, epithelial-associated): involved in, NAS PMID:25023170; IBA
- Lypd3 (Ly6/Plaur domain containing 3): acts upstream of or within, ISO PMID:15729693
- Itga4 (integrin alpha 4): involved in, TAS PMID:20299672; NAS PMID:30819933; IBA; ISO
- Cdk5 (cyclin dependent kinase 5): acts upstream of or within, IDA PMID:12496365
- Ccn2 (cellular communication network factor 2): acts upstream of or within, IDA PMID:9184077
- Vtn (vitronectin): acts upstream of or within, IDA PMID:15728191 | involved in, IBA; IEA; ISO
- Rhoa (ras homolog family member A): acts upstream of or within, IDA PMID:1643657
- Tnxb (tenascin XB): acts upstream of or within, IMP PMID:12419962
- Lims1 (LIM and senescent cell antigen-like domains 1): acts upstream of or within, IMP (occurs in primitive endoderm) PMID:15976450 | involved in, IEA; ISO
- Npnt (nephronectin): acts upstream of or within, IDA PMID:11470831; IPI with Itga1 PMID:11470831; IDA PMID:11546798

Genes annotated directly: involved in, IBA (16):
- Itgbl1 (integrin, beta-like 1)
- Itga7 (integrin alpha 7)
- Fermt1 (fermitin family member 1)
- Itgad (integrin, alpha D)
- Ilk (integrin linked kinase)
- Itga9 (integrin alpha 9)
- Mslnl (mesothelin-like)
- Frem3 (Fras1 related extracellular matrix protein 3)
- Fras1 (Fraser extracellular matrix complex subunit 1)
- Msln (mesothelin)
- Itga3 (integrin alpha 3)
- Fermt3 (fermitin family member 3)
- Strc (stereocilin)
- Cd34 (CD34 antigen)
- Frem2 (Fras1 related extracellular matrix protein 2)
- Itga5 (integrin alpha 5 (fibronectin receptor alpha))

Genes annotated directly: involved in, ISO (10):
Fga Tns1 Cntn2 Rsu1 Bcan Vcam1 Tmem8b Adam9 Madcam1 Tsc1

Genes annotated directly: involved in, IBA; IEA; ISO (7):
Itgal Itga2 Fgb Hpse Itga8 Itga10 Itga1

Genes annotated directly: involved in, IEA (5):
Sned1, Tecta, Svep1, Epdr1, Muc4

Genes annotated directly: involved in, ISS; IEA; ISO (4):
- Angptl3 (angiopoietin-like 3)
- Cd63 (CD63 antigen)
- Emp2 (epithelial membrane protein 2)
- Itgb1bp1 (integrin beta 1 binding protein 1)

Genes annotated directly: involved in, IBA; ISO (4):
Fgg, Itga11, Itgam, Itgb2l

Genes annotated directly: involved in, IEA; ISO (7):
- Adamts12 (ADAM metallopeptidase with thrombospondin type 1 motif 12)
- Bcam (basal cell adhesion molecule)
- Col3a1 (collagen, type III, alpha 1)
- Emilin1 (elastin microfibril interfacer 1)
- Hoxd3 (homeobox D3)
- Plaur (plasminogen activator, urokinase receptor)
- Rac1 (Rac family small GTPase 1)

Complexes and other annotated entities (10):
- EMILIN-1 complex: involved in, IEA
- Integrin alpha10-beta1 complex: involved in, NAS PMID:19693543
- integrin alpha4-beta1 complex: involved in, NAS PMID:30819933
- Integrin alpha9-beta1 complex: involved in, NAS PMID:19693543
- Integrin alphaE-beta7 complex: involved in, NAS PMID:25023170
- Integrin alphaIIb-beta3 complex: involved in, NAS PMID:19693543
- Integrin alphav-beta5 complex: involved in, NAS PMID:19693543
- Integrin alphav-beta8 complex: involved in, NAS PMID:11970960
- Integrin alphaX-beta2 complex: involved in, NAS PMID:19693543
- Tenascin-C complex: involved in, IEA

Further genes annotated to more specific terms (38):
- Actn1 (actinin, alpha 1)
- Actn2 (actinin alpha 2)
- Actn3 (actinin alpha 3)
- Adamts9 (ADAM metallopeptidase with thrombospondin type 1 motif 9)
- Ajuba (ajuba LIM protein)
- Arhgap6 (Rho GTPase activating protein 6)
- Bcl2 (B cell leukemia/lymphoma 2)
- Bcr (BCR activator of RhoGEF and GTPase)
- Ccl21a (C-C motif chemokine ligand 21 (serine))
- Ccl21b (C-C motif chemokine ligand 21B (leucine))
- Cdh11 (cadherin 11)
- Cgnl1 (cingulin-like 1)
- Coro2b (coronin, actin binding protein, 2B)
- Cttn (cortactin)
- Dag1 (dystroglycan 1)
- Ddr1 (discoidin domain receptor family, member 1)
- Dlc1 (deleted in liver cancer 1)
- Pdpk1 (3-phosphoinositide dependent protein kinase 1)
- Peak1 (pseudopodium-enriched atypical kinase 1)
- Pecam1 (platelet/endothelial cell adhesion molecule 1)
- Pip5k1a (phosphatidylinositol-4-phosphate 5-kinase, type 1 alpha)
- Ptk2b (PTK2 protein tyrosine kinase 2 beta)
- Ptprk (protein tyrosine phosphatase receptor type K)
- Pxn (paxillin)
- Rcc2 (regulator of chromosome condensation 2)
- Rhod (ras homolog family member D)
- Rhpn1 (rhophilin, Rho GTPase binding protein 1)
- Sorbs1 (sorbin and SH3 domain containing 1)
- Src (src proto-oncogene, non-receptor tyrosine kinase)
- Ston1 (stonin 1)
- Taok2 (TAO kinase 2)
- Tesk2 (testis-specific kinase 2)
- Thsd1 (thrombospondin, type I, domain 1)
- Thy1 (thymus cell antigen 1, theta)
- Trpm7 (transient receptor potential cation channel, subfamily M, member 7)
- Tspan11 (tetraspanin 11)
- Vwa2 (von Willebrand factor A domain containing 2)
- Whamm (WAS protein homolog associated with actin, golgi membranes and microtubules)
